# Cortisone reductase deficiency

Organism: Homo sapiens
Source: Enrichr library Rare Diseases AutoRIF ARCHS4 Predictions
Set type: genes associated with a disease
Resource: https://amp.pharm.mssm.edu/geneshot/

Genes (200):
AADAC, ABCA6, ABCA8, ACOT11, ACSM2A, ACSM2B, ADH1C, ADI1, ALAD, ALAS1, ALDH2, ALDH3A2, AMDHD1, AOC1, AOX1, AQP8, AS3MT, ASB4, ASPA, ATP10B, ATP8B1, AVPR1A, B3GNT3, B4GALNT2, BCL2L15,
BDH1, BICDL2, C2CD2, C3orf36, C4A, C4B, C7, CAPN5, CCDC122, CCDC125, CCL15-CCL14, CDH17, CDX1, CDX2, CES2, CES3, CFAP69, CGN, CHP2, CIMIP2B, CLCA4, CLDN7, CLRN3, CMBL, COBLL1,
COQ8A, CYB561A3, CYP11A1, CYP11B1, CYP17A1, CYP21A1P, CYP21A2, CYP2C9, CYP3A5, CYP4F11, CYP4F12, CYP4F2, DHCR24, ECHDC2, ELF3, ENTPD5, ENTPD8, EPB41L4B, EPHX1, EPN1, EPS8L3, ERN2, FABP1, FAM228B, FAM3D,
FCGBP, FDX1, FDXR, FOXO4, FREM2, FRK, FUT3, FXYD3, GASK1B, GATA6, GCNT3, GGT6, GNA11, GNRHR, GNS, GOLGA2P5, GPA33, GPR15LG, GPT, GRAMD1B, GSTA1, HDHD3, HNF4A, HPGD, HSD3B2,
INAVA, INHA, INTU, ISX, ITGA1, KCNJ5, KCNK3, KCNQ1, KIAA1671, KRT20, LDLR, LGALS4, LRRC19, LYPD8, LYVE1, MAP3K5, MC2R, MCF2L2, MISP, MOGAT2, MRAP, MRO, MS4A12, MUC20, MYH14,
MYO1D, MYO7A, MYORG, NEURL1B, NHERF4, NHSL3, NR1H4, NR1I2, NR5A1, NR5A2, NRK, NXPE4, OAF, PAPSS2, PBLD, PCK1, PCSK6, PDGFD, PEG3, PEX26, PHGR1, PLD1, POR, PRR15, PRR15L,
PTPRH, RARRES2, RBM47, RGN, SCAP, SCARB1, SEC16B, SELENOP, SERPINA5, SLC16A9, SLC17A4, SLC23A2, SLC26A2, SLC26A3, SLC27A5, SLC35F5, SLC40A1, SLC44A4, SLC46A3, SLC47A1, SLC9A3, SLCO2A1, SOAT1, ST14, ST3GAL4,
ST6GALNAC1, STAR, STARD10, SULT1B1, SULT2A1, TBX3, TGFBR3, TJP3, TMC4, TMEM54, TMT1A, TNXA, TPD52L1, TRIM31, TRPM4, TSKU, TSPAN8, TST, UGT1A1, VSTM4, WTIP, ZBTB7C, ZC3H11D, ZG16, ZNF275
